Gene class: ER-Golgi transport
Species: Homo sapiens
Database: Human Protein Atlas

Genes (94):
ADAMTS9, ARCN1, ARF1, ARF3, ARF4, ARF5, ARFGAP1, ARFGAP2, ARFGAP3, ARL17A, ARL17B, BCAP29, BCAP31, BET1, BLZF1, BNIP1, CAMLG, CNIH1, CNIH4, COPA, COPB1, COPB2, COPE, COPG1, COPG2,
COPZ1, COPZ2, CUL3, ERGIC1, ERGIC2, ERGIC3, GOSR1, KDELR1, KDELR2, KDELR3, KLHL12, LMAN1, MCFD2, MIA3, MPPE1, NAPA, NAPB, NAPG, PREB, RAB1A, RAB2A, RAB2B, RAB6A, RAB6B, RINT1,
RTN3, SAR1A, SAR1B, SCFD1, SCYL1, SEC13, SEC16A, SEC16B, SEC22A, SEC22B, SEC22C, SEC23A, SEC23B, SEC24A, SEC24B, SEC24C, SEC24D, SEC31A, SEC31B, STX17, STX18, TFG, TMED10, TMED2, TRAPPC1,
TRAPPC10, TRAPPC11, TRAPPC12, TRAPPC2, TRAPPC2B, TRAPPC2L, TRAPPC3, TRAPPC3L, TRAPPC4, TRAPPC5, TRAPPC6A, TRAPPC8, USE1, USO1, YIF1A, YIPF5, YKT6, ZFPL1, ZW10
